Disease: West syndrome
Species: Saccharomyces cerevisiae S288C
Database: Alliance of Genome Resources disease annotations
Description: An infancy electroclinical syndrome that is characterized by infantile spasms, hypsarrhythmia on electroencephalogram and intellectual disability.
Identifier: DOID:0050562
Synonyms: Cryptogenic Infantile Spasm; cryptogenic infantile spasms; Cryptogenic West Syndrome; Hypsarrhythmia; hypsarrhythmias; Infantile Spasm
Parent terms: is a infancy electroclinical syndrome; is a generalized epilepsy
Child terms with annotated genes: PEHO syndrome (1)
Evidence codes: IEA electronic annotation; ISS sequence or structural similarity

Associated genes (4):
- COF1 (cofilin): marker via orthology, IEA based on Cfl1 (Rno)
- GUF1 (GTPase GUF1): implicated, ISS based on GUF1 (Hsa) PMID:26486472
- SEC1 (Sec1p): implicated via orthology, IEA based on STXBP1 (Hsa)
- UGA1 (4-aminobutyrate transaminase): implicated via orthology, IEA based on Abat (Rno)

Further genes annotated to more specific terms (1):
HIT1
